positive regulation of nephron tubule epithelial cell differentiation
Danio rerio, Gene Ontology annotations

Any process that activates or increases the frequency, rate or extent of nephron tubule epithelial cell differentiation.

Identifier: GO:2000768
Parent terms: is a positive regulation of epithelial cell differentiation; is a regulation of nephron tubule epithelial cell differentiation
Regulates: positively regulates nephron tubule epithelial cell differentiation
Aspect: biological process
Evidence codes: ISS sequence or structural similarity

Genes annotated directly (1):
- lhx1a (LIM homeobox 1a): involved in, ISS
